Disease: inflammatory bowel disease 28
Species: Xenopus tropicalis
Database: Alliance of Genome Resources disease annotations
Description: An inflammatory bowel disease characterized by autosomal recessive inheritance that has material basis in homozygous or compound heterozygous mutation in the IL10RA gene on chromosome 11q23.
Identifier: DOID:0110899
Synonyms: autosomal recessive inflammatory bowel disease 28; early onset autosomal recessive inflammatory bowel disease 28; IBD28
Parent terms: is a inflammatory bowel disease; is a autosomal recessive disease
Evidence codes: IEA electronic annotation

Associated genes (1):
- il10ra (interleukin 10 receptor subunit alpha): implicated via orthology, IEA based on IL10RA (Hsa)
